positive regulation of tumor necrosis factor-mediated signaling pathway
Gallus gallus, Gene Ontology annotations

Any process that activates or increases the frequency, rate or extent of tumor necrosis factor-mediated signaling pathway.

Identifier: GO:1903265
Synonyms: positive regulation of tumor necrosis factor-mediated signalling pathway; up regulation of tumor necrosis factor-mediated signaling pathway; up regulation of tumor necrosis factor-mediated signalling pathway; up-regulation of tumor necrosis factor-mediated signaling pathway; up-regulation of tumor necrosis factor-mediated signalling pathway; upregulation of tumor necrosis factor-mediated signaling pathway
Parent terms: is a positive regulation of cytokine-mediated signaling pathway; is a regulation of tumor necrosis factor-mediated signaling pathway
Regulates: positively regulates tumor necrosis factor-mediated signaling pathway
Aspect: biological process
Evidence codes: IBA biological aspect of ancestor; IEA electronic annotation

Genes annotated directly (2):
- TRIM32 (tripartite motif containing 32): involved in, IBA
- CPNE1 (copine 1): involved in, IBA; IEA

Genes annotated directly: involved in, IEA (6):
ADAM10, ADAM17, LAPTM5, PARK2, TRAF2, UBE2K
